Organism: Homo sapiens
Source: CellMarker 2.0
Tissue: Fetal liver
Condition: normal

Marker genes (4):
- CD19 (CD19 molecule): experiment (PMID 10989197, 32690901, 35019940)
- CD24 (CD24 molecule): experiment (PMID 3871452)
- MS4A1 (membrane spanning 4-domains A1): reported as CD20; experiment (PMID 35019940, 3871452)
- PAX5 (paired box 5): experiment (PMID 32690901)

Cell type: B cell, Fetal liver
Cell Ontology: CL:0000236
Papers: Human B cell development. II. Subpopulations in the human fetus. Journal of immunology (Baltimore, Md. : 1950) 1985 (PMID 3871452) | Differential effects of interleukin-3, interleukin-7, interleukin 15, and granulocyte-macrophage colony-stimulating factor in the generation of natural killer and B cells from primitive human fetal liver progenitors. Experimental hematology 2000 (PMID 10989197) | Comparative analysis of cell lineage differentiation during hepatogenesis in humans and mice at the single-cell transcriptome level. Cell research 2020 (PMID 32690901) | CD116+ fetal precursors migrate to the perinatal lung and give rise to human alveolar macrophages. The Journal of experimental medicine 2022 (PMID 35019940)
